microRNA set: ATP-dependent microtubule motor activity plus-end-directed
Species: Homo sapiens
Database: miEAA, miRPathDB GO Molecular function mature

microRNAs (1):
hsa-miR-215-5p
